Organism: Homo sapiens
Source: Harmonizome dataset CTD Gene-Chemical Interactions
Set type: chemical
Association: gene-chemical associations by manual literature curation
Measurement: association by literature curation

Genes (21):
- SLC22A1 (solute carrier family 22 member 1)
- REN (renin)
- NFKB1 (nuclear factor kappa B subunit 1)
- SLC22A4 (solute carrier family 22 member 4)
- MAPK1 (mitogen-activated protein kinase 1)
- STAR (steroidogenic acute regulatory protein)
- ADRB1 (adrenoceptor beta 1)
- DRD2 (dopamine receptor D2)
- KCNK2 (potassium two pore domain channel subfamily K member 2)
- IL12B (interleukin 12B)
- MAPK3 (mitogen-activated protein kinase 3)
- CACNA1F (calcium voltage-gated channel subunit alpha1 F)
- IL12A (interleukin 12A)
- CYP3A5 (cytochrome P450 family 3 subfamily A member 5)
- CYP3A4 (cytochrome P450 family 3 subfamily A member 4)
- MAPK8 (mitogen-activated protein kinase 8)
- DRD1 (dopamine receptor D1)
- ABCB1 (ATP binding cassette subfamily B member 1)
- CAT (catalase)
- KCNK10 (potassium two pore domain channel subfamily K member 10)
- RELA (RELA proto-oncogene, NF-kB subunit)

Gene list: Diltiazem
A 5-[2-(dimethylamino)ethyl]-2-(4-methoxyphenyl)-4-oxo-2,3,4,5-tetrahydro-1,5-benzothiazepin-3-yl acetate in which both stereocentres have S configuration. A calcium-channel blocker and vasodilator, it is used as the hydrochloride in the management of angina pectoris and hypertension. (Chemical Entities of Biological Interest Ontology, CHEBI_101278)
Link: http://ctdbase.org/detail.go?type=chem&acc=D004110
